Organism: Rattus norvegicus
Source: miEAA, GO Annotations indirect mature

microRNAs (1):
rno-miR-139-5p

microRNA set: microtubule organizing center organization (GO:0031023)
